positive regulation of cell motility
Pseudomonas aeruginosa PAO1, Gene Ontology annotations

Any process that activates or increases the frequency, rate or extent of cell motility.

Identifier: GO:2000147
Synonyms: positive regulation of cell locomotion; positive regulation of movement of a cell
Parent terms: is a positive regulation of locomotion; is a positive regulation of cellular process; is a regulation of cell motility
Regulates: positively regulates cell motility
Child terms with annotated genes: positive regulation of cilium-dependent cell motility (2)
Aspect: biological process
Evidence codes: IMP mutant phenotype

Genes annotated directly (12):
- cbrA (two-component sensor CbrA): involved in, IMP PMID:21169488
- gacS (sensor/response regulator hybrid protein): involved in, IMP PMID:11447209
- algR (alginate biosynthesis regulatory protein AlgR): involved in, IMP PMID:12379685
- oxyR (transcriptional regulator): involved in, IMP PMID:19926657
- cbrB (two-component response regulator CbrB): involved in, IMP PMID:21169488
- algB (two-component response regulator AlgB): involved in, IMP PMID:23024348
- PA4108 (cyclic di-GMP phosphodiesterase): involved in, IMP PMID:19170727
- PA4781 (cyclic di-GMP phosphodiesterase): involved in, IMP PMID:19170727
- algZ (alginate biosynthesis protein AlgZ/FimS): involved in, IMP PMID:8790418
- amrZ (alginate and motility regulator Z): involved in, IMP PMID:16352829
- fliA (flagellar biosynthesis sigma factor FliA): involved in, IMP PMID:1560774
- glmR (GlmR transcriptional regulator): involved in, IMP PMID:14982774

Further genes annotated to more specific terms (2):
fleQ, fleR
